Cell type: mast cell, fallopian tube
Species: Homo sapiens
Database: Human Reference Atlas ASCT+B tables
Located in: lamina propria of Fallopian tube intramural segment; lamina propria of Fallopian tube isthmus; lamina propria Fallopian tube ampulla; lamina propria of Fallopian tube infundibulum; lamina propria of Fallopian tube fimbria
Organ: fallopian tube
References: https://doi.org/10.1016/j.celrep.2021.108978

Gene markers (1):
TPSAB1
